Lambdoid synostosis
Homo sapiens, Enrichr library Rare Diseases AutoRIF Gene Lists

Set type: genes associated with a disease
Resource: https://amp.pharm.mssm.edu/geneshot/

Genes (102):
- FBN1 (fibrillin 1)
- CHAT (choline O-acetyltransferase)
- COL2A1 (collagen type II alpha 1 chain)
- TCF12 (transcription factor 12)
- ERF (ETS2 repressor factor)
- POR (cytochrome p450 oxidoreductase)
- FAS (Fas cell surface death receptor)
- MSN (moesin)
- ASXL1 (ASXL transcriptional regulator 1)
- FGF7 (fibroblast growth factor 7)
- MSX2 (msh homeobox 2)
- C6 (complement C6)
- NELL1 (neural EGFL like 1)
- TGFB3 (transforming growth factor beta 3)
- ALPL (alkaline phosphatase, biomineralization associated)
- NSF (N-ethylmaleimide sensitive factor, vesicle fusing ATPase)
- TGFBR1 (transforming growth factor beta receptor 1)
- KRAS (KRas proto-oncogene, GTPase)
- TWIST1 (twist family bHLH transcription factor 1)
- IL11 (interleukin 11)
- SKI (SKI proto-oncogene)
- SPARC (secreted protein acidic and cysteine rich)
- FERD3L (Fer3 like bHLH transcription factor)
- FGFR3 (fibroblast growth factor receptor 3)
- MSC (musculin)
- IFT122 (intraflagellar transport 122)
- RUNX2 (RUNX family transcription factor 2)
- WDR35 (WD repeat domain 35)
- FGFR1 (fibroblast growth factor receptor 1)
- RAB23 (RAB23, member RAS oncogene family)
- C2 (complement C2)
- PELO (pelota mRNA surveillance and ribosome rescue factor)
- FGF8 (fibroblast growth factor 8)
- EFNB1 (ephrin B1)
- FGFR4 (fibroblast growth factor receptor 4)
- RECQL4 (RecQ like helicase 4)
- WRN (WRN RecQ like helicase)
- TGFB2 (transforming growth factor beta 2)
- SMAD6 (SMAD family member 6)
- SPP1 (secreted phosphoprotein 1)
- ALX4 (ALX homeobox 4)
- ZIC1 (Zic family zinc finger 1)
- FRS2 (fibroblast growth factor receptor substrate 2)
- C3 (complement C3)
- TYR (tyrosinase)
- JAG1 (jagged canonical Notch ligand 1)
- GLI3 (GLI family zinc finger 3)
- POLE (DNA polymerase epsilon, catalytic subunit)
- BMP4 (bone morphogenetic protein 4)
- MARS1 (methionyl-tRNA synthetase 1)
- AXIN2 (axin 2)
- EFNA4 (ephrin A4)
- FGF3 (fibroblast growth factor 3)
- BAD (BCL2 associated agonist of cell death)
- CAD (carbamoyl-phosphate synthetase 2, aspartate transcarbamylase, and dihydroorotase)
- MASP1 (MBL associated serine protease 1)
- SHH (sonic hedgehog signaling molecule)
- CTSK (cathepsin K)
- SNAI1 (snail family transcriptional repressor 1)
- FGF10 (fibroblast growth factor 10)
- IFT52 (intraflagellar transport 52)
- WIF1 (Wnt inhibitory factor 1)
- ARC (activity regulated cytoskeleton associated protein)
- C5 (complement C5)
- IFT43 (intraflagellar transport 43)
- COLEC11 (collectin subfamily member 11)
- PTCH1 (patched 1)
- SRC (SRC proto-oncogene, non-receptor tyrosine kinase)
- CDC45 (cell division cycle 45)
- FGF23 (fibroblast growth factor 23)
- IFT140 (intraflagellar transport 140)
- DMD (dystrophin)
- FGF2 (fibroblast growth factor 2)
- HP (haptoglobin)
- SCD (stearoyl-CoA desaturase)
- TGFB1 (transforming growth factor beta 1)
- BMP2 (bone morphogenetic protein 2)
- BAX (BCL2 associated X, apoptosis regulator)
- FGF9 (fibroblast growth factor 9)
- KY (kyphoscoliosis peptidase)
- CBL (Cbl proto-oncogene)
- BLM (BLM RecQ like helicase)
- SAG (S-antigen visual arrestin)
- FGF1 (fibroblast growth factor 1)
- SMAD2 (SMAD family member 2)
- FGF4 (fibroblast growth factor 4)
- RBP4 (retinol binding protein 4)
- HAND2 (heart and neural crest derivatives expressed 2)
- WDR19 (WD repeat domain 19)
- IGF1R (insulin like growth factor 1 receptor)
- FGFR2 (fibroblast growth factor receptor 2)
- IHH (Indian hedgehog signaling molecule)
- STAT3 (signal transducer and activator of transcription 3)
- ADA (adenosine deaminase)
- GPC3 (glypican 3)
- TGFBR2 (transforming growth factor beta receptor 2)
- TNF (tumor necrosis factor)
- SMO (smoothened, frizzled class receptor)
- IL11RA (interleukin 11 receptor subunit alpha)
- PTER (phosphotriesterase related)
- MAL (mal, T cell differentiation protein (MAL blood group))
- OLAH (oleoyl-ACP hydrolase)
